Organism: Xenopus tropicalis
Source: Alliance of Genome Resources disease annotations
Evidence codes: IEA electronic annotation

Associated genes (1):
- hoxa13 (homeobox A13): implicated via orthology, IEA based on HOXA13 (Hsa), Hoxa13 (Mmu)

Disease: hand-foot-genital syndrome
A syndrome characterized by distal limb defects (short thumbs and first toes, clinodactyly of the fifth fingers, delayed ossification of the wrist and ankle bones), urogenital defects and that has material basis in heterozygous mutation in the HOXA13 gene on chromosome 7p15.
Identifier: DOID:0060739
Synonyms: hand-foot-uterus syndrome; HFG; HFGS; HFG syndrome; HFU; HFU syndrome
Parent terms: is a autosomal dominant disease; is a syndrome; is a Congenital Foot Deformities; is a Urogenital Abnormalities; is a Congenital Hand Deformities; is a Multiple Abnormalities
